Organism: Mus musculus
Source: Alliance of Genome Resources disease annotations
Evidence codes: IEA electronic annotation

Associated genes (1):
- Urod (uroporphyrinogen decarboxylase): implicated via orthology, IEA based on urod (Dre)

Disease: hepatoerythropoietic porphyria
An autosomal recessive cutaneous porphyria that is due to a deficiency of UROPORPHYRINOGEN DECARBOXYLASE in both the LIVER and the BONE MARROW. Similar to PORPHYRIA CUTANEA TARDA, this disorder is caused by defects in the fifth enzyme in the 8-enzyme biosynthetic pathway of HEME, but is a homozygous enzyme deficiency with less than 10% of the normal enzyme activity. Cutaneous lesions are severe and mutilating.
Identifier: DOID:5230
Synonyms: erythrohepatic porphyria; erythrohepatic porphyrias; hepatoerythropoietic porphyrias
Parent terms: is a acute porphyria; is a Hepatic Porphyrias
